MMV665939
Homo sapiens, Probes & Drugs

Targets (9):
- ALDH1A1 (aldehyde dehydrogenase 1 family member A1): biochemical pActivity 4.5
- CYP1A2 (cytochrome P450 family 1 subfamily A member 2): biochemical pActivity 5.5
- CYP2C9 (cytochrome P450 family 2 subfamily C member 9): biochemical pActivity 5.75
- CYP3A4 (cytochrome P450 family 3 subfamily A member 4): biochemical pActivity 4.85
- GAA (alpha glucosidase): biochemical pActivity 5.8
- GSK3A (glycogen synthase kinase 3 alpha): biochemical pActivity 4.6
- GSK3B (glycogen synthase kinase 3 beta): biochemical pActivity 5.2
- IMPA1 (inositol monophosphatase 1): biochemical pActivity 4.55
- KDM4E (lysine demethylase 4E): biochemical pActivity 4.4
